Organism: Homo sapiens
Source: Enrichr library PhenGenI Association 2021
Set type: genes mapped to variants associated with a trait
Resource: https://www.ncbi.nlm.nih.gov/gap/phegeni

Genes (70):
- LINC01239 (long independently transcribed non-coding RNA 1239)
- SLC26A9 (solute carrier family 26 member 9)
- LINC01249 (long independently transcribed non-coding RNA 1249)
- MTERF4 (mitochondrial transcription termination factor 4)
- LINC01550 (long independently transcribed non-coding RNA 1550)
- LOC401040
- SNTB1 (syntrophin beta 1)
- PWWP2A (PWWP domain containing 2A)
- C6orf118 (chromosome 6 open reading frame 118)
- ZNF473 (zinc finger protein 473)
- MIR147A (microRNA 147a)
- ZFP42 (ZFP42 zinc finger protein)
- ZNF202 (zinc finger protein 202)
- QKI (QKI, KH domain containing RNA binding)
- MTMR9 (myotubularin related protein 9)
- MIR211 (microRNA 211)
- SLC3A1 (solute carrier family 3 member 1)
- LOC100128325
- LRRTM1 (leucine rich repeat transmembrane neuronal 1)
- STX8 (syntaxin 8)
- ADAM20P3 (ADAM metallopeptidase domain 20 pseudogene 3)
- LINC01248 (long independently transcribed non-coding RNA 1248)
- SEMA3C (semaphorin 3C)
- CAMKMT (calmodulin-lysine N-methyltransferase)
- RNASE10 (ribonuclease A family member 10 (inactive))
- HGF (hepatocyte growth factor)
- C1orf115 (chromosome 1 open reading frame 115)
- RGS6 (regulator of G protein signaling 6)
- ZNF831 (zinc finger protein 831)
- ZNF473CR (ZNF473 cis regulating lncRNA)
- ARHGEF38 (Rho guanine nucleotide exchange factor 38)
- KLF13 (KLF transcription factor 13)
- RNY4P16 (RNY4 pseudogene 16)
- FABP6 (fatty acid binding protein 6)
- LINC02914 (long independently transcribed non-coding RNA 2914)
- BRINP1 (BMP/retinoic acid inducible neural specific 1)
- THRB (thyroid hormone receptor beta)
- NRG3 (neuregulin 3)
- RPL19P13 (ribosomal protein L19 pseudogene 13)
- PREPL (prolyl endopeptidase like)
- MIR2467 (microRNA 2467)
- FIGN (fidgetin, microtubule severing factor)
- TOMM20 (translocase of outer mitochondrial membrane 20)
- NSG1 (neuronal vesicle trafficking associated 1)
- FGGY (FGGY carbohydrate kinase domain containing)
- PNP (purine nucleoside phosphorylase)
- OGFRL1 (opioid growth factor receptor like 1)
- LINC01182 (long independently transcribed non-coding RNA 1182)
- MTARC2 (mitochondrial amidoxime reducing component 2)
- RBFOX1 (RNA binding fox-1 homolog 1)
- RPS3AP49 (RPS3A pseudogene 49)
- FAM13A (family with sequence similarity 13 member A)
- TPT1P9 (TPT1 pseudogene 9)
- ATP5F1EP1 (ATP synthase F1 subunit epsilon pseudogene 1)
- LOC100287477 (zinc finger protein 420-like)
- MTND4P25 (MT-ND4 pseudogene 25)
- EHF (ETS homologous factor)
- CALM2P1 (calmodulin 2 pseudogene 1)
- CDK5RAP2 (CDK5 regulatory subunit associated protein 2)
- FAM43A (family with sequence similarity 43 member A)
- LYPLA1P3 (LYPLA1 pseudogene 3)
- MC4R (melanocortin 4 receptor)
- ZBTB49 (zinc finger and BTB domain containing 49)
- TRIM44 (TRIM family member 44)
- PGBD3P1 (piggyBac transposable element derived 3 pseudogene 1)
- RPL7P61 (ribosomal protein L7 pseudogene 61)
- CASC17 (cancer susceptibility 17)
- SNED1 (sushi, nidogen and EGF like domains 1)
- RPL35AP19 (ribosomal protein L35a pseudogene 19)
- TAFA2 (TAFA chemokine like family member 2)

Set: Antipsychotic Agents
